Regulator: Junb (jun B proto-oncogene, AP-1 transcription factor subunit)
Species: Mus musculus
Database: RegNetwork

Targets (563):
Plp2, Ccdc70, Hpdl, Cpa6, Kif5a, Tcf12, D730001G18Rik, mmu-miR-669a-3p, Lrrc74b, Vgf, Pou4f3, D930032P07Rik, 4930581F22Rik, Faf1, Nlk, Fbrs, Or5aq1, Mir697, Cpeb4, mmu-miR-3094-3p, Tpd52l2, Ca4, Zfp703, mmu-miR-30b-3p, mmu-miR-326-3p,
mmu-miR-466f-5p, Tgfbr2, Coq8b, Txnrd1, Smad3, Mapk13, Mir2136, Stbd1, Mir6362, Tubb4b, Pth1r, Gpr68, Map7d1, Cab39, Myo1e, Hoxd10, Eef1a1, Dusp4, mmu-miR-3102-3p, Ccr10, Mideas, mmu-miR-218-5p, Bicdl1, Sncg, mmu-miR-449c-3p,
Ddr1, Stk40, Grip1os2, 1810018F18Rik, mmu-miR-468-3p, mmu-miR-3096a-3p, Shc3, Scarf1, Dnaja2, C2cd2, Hs3st2, Klhl21, mmu-miR-30a-5p, mmu-miR-181d-5p, Asb5, mmu-miR-3102-5p.2-5p, mmu-miR-1186b, Clcf1, Rb1cc1, Ubxn4, mmu-miR-150-5p, mmu-miR-3109-3p, Mapk9, Fosl1, mmu-miR-466m-3p,
mmu-miR-29c-5p, mmu-miR-140-5p, Spry3, A330023F24Rik, Smarcb1, Gm14137, Zfp36, Adra1b, Ppp1r13l, Vgll3, Lonrf1, 2200002D01Rik, Krt4, Slc67a1, BC048644, mmu-miR-692, Gan, Zfp207, Zfp532, Slc38a2, Fermt3, Trib1, Mir1932, Hook2, Pick1,
Slc24a2, Sv2b, Elf4, Rnf34, Slc38a3, Tmem131l, mmu-miR-5615-5p, Exd1, Rc3h1, Or52b2, Cpne8, Fli1, mmu-miR-328-3p, mmu-miR-6416-5p, mmu-miR-125b-2-3p, mmu-miR-326-5p, Sprr1a, Traf3, Me1, Ly9, Nptx2, mmu-miR-9-5p, Heph, Klk9, Mir5131,
Ca15, Cdk1, Gnas, Foxo6, S100a2, Zfp574, Taar4, Mbnl1, Mir1961, Il6, mmu-miR-30d-3p, Camkv, Zfp771, mmu-miR-3102-3p.2-3p, Dgkg, Polr2h, 5830428M24Rik, Sos2, Klhl30, Baz2a, Eftud2, Atosb, 4930509K18Rik, Anxa3, Tex19.1,
Apbb2, Lrrn4cl, Phlda2, Malt1, mmu-miR-330-5p, Gabarapl1, Mir22hg, Sgsm2, Itch, mmu-miR-1964-5p, Slc35e4, Abhd4, Nrap, Garin2, Ldb3, Mir6361, Spsb2, Olr1, mmu-miR-132-3p, mmu-miR-22-5p, Bcar1, Mir22, Kcnk10, mmu-miR-1957b, P2ry6,
Ubc, mmu-miR-344e-3p, Mir139, mmu-miR-149-3p, mmu-miR-467e-5p, mmu-miR-125b-5p, Gadd45b, mmu-miR-148b-3p, mmu-miR-218-2-3p, Psmc2, Septin4, Frmd4a, 4933416M06Rik, Mapk14, Mir5114, Kcnmb2, mmu-miR-3083-5p, Prss33, Camta1, Mir21b, Nts, mmu-miR-148b-5p, Phxr4, Fosb, Mir1956,
Hyal4, C730036E19Rik, Tfpi2, Anxa10, mmu-miR-466b-5p, mmu-miR-1929-3p, Mapk12, Clca2, Rin1, Pals1, Fos, mmu-miR-208b-5p, Gm20172, Shisal1, mmu-miR-3094-5p, Clu, mmu-miR-132-5p, Tmem33, Gnat2, Map3k14, Fam180a, Mir9-3, mmu-miR-466m-5p, Vit, Arhgef10l,
Pold4, Vasp, AU040320, Hpcal4, Ndrg4, Obscn, Stat5b, Clic1, S100a3, Mir5108, Ar, Mapk11, Slc26a1, Mir195b, Lsp1, Pianp, Spred3, Mir330, Lmna, mmu-miR-468-5p, Gigyf2, Slamf9, Cldn6, Cttnbp2nl, Anapc15,
mmu-miR-684, mmu-miR-3096a-5p, Itga7, BC031353, Rnf115, Dynlt4, Ctps2, Eps8l3, Gm16897, F3, Cirbp, Mir6356, Tppp2, Nacc2, Plekhh3, Mir6409, Mir669n, Ftl1, Rom1, Tll1, 6430548M08Rik, Unk, mmu-miR-3097-5p, mmu-miR-344h-5p, Ninj2,
Coq10b, Uso1, Mgat4c, mmu-miR-5615-3p, 4732471J01Rik, Zc3h12a, Katnb1, Map2k3os, A330093E20Rik, Hs3st3b1, Stoml2, Adra1a, Ngf, Mir212, Taf4, Ica1, Bmpr1b, Nuak1, Gstp1, Mir125b-2, Btk, Ctnna1, Deaf1, Skida1, Sbk3,
mmu-miR-216a-3p, Tcf3, Mfsd11, Strn3, mmu-miR-181c-5p, Nr0b1, Pfdn4, Mir802, Batf3, Rexo2, Pawr, Pgd, S100a4, Dysf, St7l, Pla2g2e, mmu-miR-449c-5p, Mmp7, mmu-miR-30a-3p, Patj, mmu-miR-511-5p, Kcnh3, Esr2, Hspa5, mmu-miR-30d-5p,
Cemip, Abhd17b, Sfrp4, 5730405O15Rik, Ddx52, mmu-miR-449a-3p, Ift27, Gdnf, Dyrk1a, Hdac3, Sack1h, Ovol1, Pdia3, Gm19461, mmu-miR-208b-3p, Nup98, 1700003M07Rik, Sox6, Pusl1, Chst8, Adgrf2, Or8g23, Lrrc49, Praf2, mmu-miR-465a-5p,
Acadvl, Tubb6, mmu-miR-212-5p, mmu-miR-181c-3p, mmu-miR-9-3p, Tmprss13, Vapa, Rtn4rl1, Gstp2, Ewsr1, mmu-miR-802-3p, mmu-miR-196a-1-3p, Gm9767, Mapre2, Sertad1, Osbpl10, Blmh, mmu-miR-344h-3p, mmu-miR-3083-3p, Slc4a4, Sftpc, Chst4, Zyx, Pcdhgb1, mmu-miR-449b,
Rilp, Grhl3, Kcnk9, Prkar2a, Mir30a, Ptprr, Smarca2, Bend6, mmu-miR-181d-3p, Rabgap1l, Rab27b, Morrbid, Eml2, mmu-miR-1929-5p, Zcwpw1, Kdm3a, 9130024F11Rik, 1700066B17Rik, Nherf2, Sema3a, mmu-miR-669a-5p, Slc14a2, Olfm2, Sit1, Mir132,
Eif1ax, Rbbp7, Myt1l, Dvl2, mmu-miR-196a-2-3p, Sh3kbp1, Wdr13, Prok2, Tubb3, mmu-miR-675-5p, Sall1, Ttc22, Uts2, mmu-miR-30b-5p, Taf10, Mir6353, Pcdh10, Npas4, Rassf1, Mir686, mmu-miR-139-5p, Notch1, Plec, Mdc1, Tnni3,
Col5a1, Mir29b-2, Lrrfip2, mmu-miR-467a-3p, Pcdhga4, Eya1, Pcsk6, Cxcl14, Traf2, Ahcyl2, A630095N17Rik, Gm15417, Csf2, Tprg1, Slc9a5, Eif3j2, Ywhag, Npr2, Stx16, Nol4l, Mir5125, mmu-miR-511-3p, Gm13032, Erbb3, mmu-miR-683,
mmu-miR-330-3p, mmu-miR-216a-5p, Ucn2, mmu-miR-1964-3p, Jrk, Soat2, mmu-miR-1199-5p, A530013C23Rik, Sdcbp2, mmu-miR-465a-3p, Bag3, Il11, Or8b43, Tbc1d17, Bud31, mmu-miR-139-3p, Batf, Il12b, Lepr, mmu-miR-150-3p, mmu-miR-328-5p, Eif3j1, mmu-miR-467a-5p, Ikzf3, mmu-miR-22-3p,
Ank3, Zswim7, Asah2, mmu-miR-3109-5p, Fads3, mmu-miR-467e-3p, Sox9, Grpr, E2f6, mmu-miR-344e-5p, Mir6360, Cmas, mmu-miR-675-3p, Tmie, Rarg, mmu-miR-5619-3p, Bach1, Vdr, mmu-miR-29b-2-5p, Plekhg4, Rbpjl, mmu-miR-3108-5p, Ercc1, Slc3a2, Mir29c,
mmu-miR-149-5p, Ltbp2, Tuba4a, Lpin3, mmu-miR-196a-5p, mmu-miR-802-5p, Rock2, Elf5, mmu-miR-5619-5p, Gm15328, Nisch, Mir6357, Mir711, Bhlhe40, mmu-miR-212-3p, Krtap15-1, Mapk10, mmu-miR-3108-3p, Ier2, Fbxo10, mmu-miR-6416-3p, Synpo, Mir688, Ppp2r1b, Hspa12a,
Gdpd3, Rab3d, Mir6375, Hspb6, mmu-miR-3102-5p, Xirp1, Prx, Mapk8, Mir28c, Dnajb5, Eif4e, Ubald1, Arsg, mmu-miR-29b-3p, Or4c126, Pde4a, Crabp2, Sncb, Rtn4rl2, mmu-miR-1199-3p, Col7a1, Atp1b1, Vps13d, Ppl, Mir5133,
Csrnp1, Pcdh17, Abcf3, mmu-miR-29c-3p, Procr, Fam131c, mmu-miR-140-3p, mmu-miR-466b-3p, mmu-miR-3097-3p, Irf6, Atf3, mmu-miR-449a-5p, Lhx6
